# hsa-miR-30c-5p

Organism: Homo sapiens
Source: DIANA-TarBase v9

Targets supported by CLASH (8):
AGPAT5 CCDC117 SUN2 EIF2A HNRNPC APLN B3GNT5 STARD7

Targets supported by CLASH, HITS-CLIP (3):
KLHL42, LIN9, USP37

Targets supported by CLASH, HITS-CLIP, PAR-CLIP (1):
- KLHL15 (kelch like family member 15)

Targets supported by CLASH, PAR-CLIP (2):
TNRC6A, C1QBP

Targets supported by CLASH, PAR-CLIP, qCLASH (1):
POLQ

Targets supported by CLASH, qCLASH (4):
PHAF1, RPS3, PTBP3, RETREG3

Targets supported by Chimeric fragments (1):
NIN

Targets supported by Chimeric fragments, HITS-CLIP, PAR-CLIP (1):
- ZBTB41 (zinc finger and BTB domain containing 41)

Targets supported by Chimeric fragments, PAR-CLIP (1):
- CTDSP1 (CTD small phosphatase 1)

Targets supported by HITS-CLIP (1182):
SMC1A, MLLT3, SIK3, BUB3, CILK1, MIGA2, MAP3K7, CTNNB1, NEK7, SRSF10, SMARCAD1, SEMA6A, SNAPC1, TMEM170A, CELSR3, MAST2, RASA1, NSG1, LRRTM3, GPNMB, PTCH1, UBE2J1, SLF2, LYST, SEZ6L2,
ASCC3, RARG, WASHC5, DOLK, LAMB2, B3GALNT1, PPP1R18, ENSG00000268173, TBL1X, ADGRL4, PFKM, KLHDC4, CMC4, SLC35C1, VPS39, TTLL7, UBN1, PPP2R2D, TUBGCP3, YTHDF2, TMED7, FLVCR1, UGGT1, DAAM1, HEATR1,
KCTD3, FREM2, MYOZ2, NT5E, DIP2C, TENT4A, SNAP29, ZMIZ2, TDG, CHSY3, UBQLN2, NALCN, STARD3, GNS, PLEKHA1, HSPH1, GALNT1, PIK3CB, U2AF2, NAAA, KAT6A, EFR3A, MAP3K2, MAPK8, ANKRD12,
SLC35G2, PPARA, WDR26, ATP5F1A, TAGLN3, ADGRB2, APPL2, CRBN, DENND4C, GUCY1A2, MAP3K21, KIAA0408, HSPA1A, USP16, TMED10, RPAP3, SAR1B, SLC39A11, ENPP1, SALL4, ZC3H15, DGKE, P4HA1, NOL10, ARL17B,
NOL9, LDHA, CASK, ZFY, CNEP1R1, PSMA1, MED12, SPTAN1, FOXD1, EVI5, KIT, ENSG00000284431, GABRB3, NSUN3, PRC1, NUP188, CFH, DIAPH3, ADCY9, TBX3, ARID1A, NOLC1, ZMYM6, TMEM121B, CPEB4,
CNRIP1, ZNF106, PTPRZ1, FLOT1, FAM234B, NTM, ZNF704, ZRANB1, DDX6, DHX30, JOSD1, PBRM1, HIGD2A, INSR, ENSG00000266728, SLC36A4, TBK1, TLCD3A, TCF12, FSD1L, RAB4B, STT3B, SLC25A40, ZNF462, HMGA2,
DCAF16, GPR150, TAOK3, WDFY3, VPS8, CLSTN2, HBP1, PLIN3, GDAP2, CFAP418, TBC1D23, NRP1, SNAI2, PTDSS1, ENSG00000255330, ST3GAL4, FBXO11, GAN, CYFIP1, NAA30, ENSG00000256206, MFSD2A, MAST4, STXBP6, TBC1D15,
COL5A2, OVOL1, PDCD4, CADM2, KIF16B, CEMIP2, TPRG1L, STAM2, HTR1F, ENSG00000273217, GNB4, RAE1, ALB, PRRC2B, CADM4, GCOM1, RABGAP1L, ERG, SEC24D, SCN2A, TUBGCP5, DSTYK, PDE4B, NRDE2, SUV39H2,
RPA1, BECN1, UQCRB, PAAF1, KLHL2, SNX10, KIAA1549, IGF1R, SLC25A13, HLF, NECTIN3, ZNF426, CIT, USP10, SEC23B, LPP, FANCA, RAB3GAP1, SPCS3, NYAP2, PDCD2L, VRK2, LIFR, RHOA, TOP2B,
AKAP13, RNF157, ELMOD2, WWOX, ZMYM2, PSMD14, MBTPS2, PHTF1, BAZ2B, ARID5B, GNPTAB, COL13A1, NCAM1, ELOVL7, TMTC3, RIPOR2, KIF13A, TXNL1, RNF145, TTN, ALCAM, WWP1, ARMH3, RIC8B, LAMC1,
SMURF1, EBF3, ENTPD5, BFAR, SOCS5, DNAJC25-GNG10, SORT1, UBE2W, MSH6, OAT, CALB2, GNG12, SLC4A8, POLR2D, SCN3A, VKORC1L1, KIF21B, MIA-RAB4B, SEMA7A, TRPM3, USP6NL, RAPGEF6, RRP15, MFSD11, ABCC5,
SUGT1, PKN2, ABHD10, MSANTD3-TMEFF1, PHIP, NCEH1, PTPDC1, SGCB, NDUFA6, BCL10, CFDP1, RALGPS2, MARCHF4, BMPR2, FBXW11, DOCK5, MICB, SETD3, FAR1, TMCC1, STX6, ENSG00000266086, MYZAP, CTH, MYEF2,
WAC, WDR13, MAGEE1, NRAP, FUT9, YES1, AGFG1, NUFIP2, IQCB1, ENSG00000288674, DCAF6, ARHGAP19-SLIT1, FBXO16, DGKH, USO1, KSR1, MED23, WDR5, KIAA0040, DENND11, MED31, UBR1, MINPP1, BLTP2, ZFX,
ZMYND8, CADPS2, BCL2L11, ADGRL3, VLDLR, SRSF1, SRSF11, LRBA, SYCP2, SLC25A43, SLC5A3, NPC2, SAT1, EPC2, NUP153, JAG2, DYNC1LI1, FOXP1, RP2, ARIH1, SAMTOR, HLTF, RPRM, DENND4A, SNX29,
TLN2, YEATS2, KDM5B, SYN2, EPB41L5, DPM1, SETDB2, CEPT1, ZNHIT6, RNF220, KLHL24, FNBP1L, NUDT21, BEND3, RTKN, WDR90, FRYL, RBFOX2, PPP1CC, TNIP1, CENPI, MAN2A1, PTP4A1, ZC3H7A, INSIG2,
SCYL3, PLAA, SCN8A, DHX9, ANKRD50, MANEA, BCL11B, DLL4, GPR137B, TVP23B, MYH11, MSI2, PRICKLE2, CDC37L1, KALRN, ENSG00000290149, RSBN1, NSUN4, LDLRAP1, TXNDC5, SRP54, KBTBD7, ZNF275, GPD2, MYH14,
RPGR, NCAPD3, IL21R, OLA1, DBT, MFSD6, KLF12, POMK, RASA2, CCNB2, PARP8, JAKMIP2, ZNF480, CADPS, ZMYM4, ARID2, MYBL2, MPI, CEP70, JDP2, CCDC50, FAM133B, MAPK9, FAM13C, IDE,
SYK, ZNF24, LSM14B, DST, UBE2E2, SRGAP1, TMEM64, JADE3, STXBP5L, DMXL1, MIMS2, DDX21, PHKA1, HMGB1, XRN2, BCL2L13, THSD4, STAC, TUG1, ATP6V0C, BUB1, SHOC2, TNKS, ATF2, STX12,
RAD1, THRB, RAB6C, WDR47, CAMK2N2, ZC3HC1, DCAF4, ADGRG6, SF3B1, PREPL, MYBL1, TBC1D8B, PSME3IP1, SYNGR3, NRXN1, VAV3, WAPL, PDSS1, GMEB2, SRPK2, CYYR1, ATP6V1A, APPBP2, DHX38, EDNRA,
TSNAX, XRCC6, TXLNG, LONP2, PAN3, RNF122, DCAF12, SH2B3, LATS2, HEPACAM2, YY2, SMIM13, FNDC3A, PXK, ASB3, PRUNE2, AR, NLGN1, MED13L, KIF3C, ZFAND6, SECISBP2, TOGARAM1, IER5, GRK3,
AKAP9, GTF2A1, TRNAU1AP, EPRS1, CHSY1, PROSER1, AP2B1, NBEA, GMFB, RNF185, LDB2, CAMK2N1, WDR75, ENSG00000285816, ATF7IP, PPIP5K1, GRB10, MNT, TMEM254, GALNT17, SCN9A, KXD1, TFPI2, SNX33, SGPP1,
CNOT11, FOXJ3, SLC71A1, DHX16, MAP3K1, LRRTM2, MEF2C, MEX3B, DROSHA, NMD3, RTN1, NUDT19, BHLHE40, ABCA1, RAI1, CTSB, TPT1, ENSG00000285130, ELAVL2, NPAS2, TRMT1L, CNKSR2, TMEM167B, DHX40, ZIC2,
SMIM14, TRIM37, AGO3, ZNF281, NALF1, ZNRF1, DCTN2, TMEFF1, OTULIN, KATNAL1, NCBP3, CHL1, PPP6C, NUMB, RNF11, DBN1, BMP2K, SLC4A4, YWHAB, PHETA1, ARNT2, ZFP1, ALDH2, PPP2R5D, RMND5A,
CDH11, ADCY5, AGO4, MFSD8, CHST14, TXNDC11, KIF1B, USP7, LHX1, KCNQ5, LNPK, PCNX1, H2BC4, ABCC3, PNMA1, NPAT, CACNB1, FYRD1, ERMP1, VMA21, G3BP1, CDYL, GAD1, ADGRA3, FAM219A,
TMEM101, TMEM47, PRP4K, AP1G1, FOCAD, ITGB8, GARNL3, RBM25, PNN, EOGT, VMP1, WNK3, DISP2, NOVA1, FOXG1, MED12L, APBA1, ZDHHC2, DOCK9, E2F3, POLR2B, ENSG00000285589, TTC39A, DOCK10, NUP37,
URB2, HECTD2, MID1IP1, CCAR1, PTPRA, TRPS1, BCAS3, DPY19L3, TIMP1, PER2, MALT1, EPHA5, HCFC2, PIGA, ADCYAP1, RAB8A, MIMS1, NID1, GABPB2, LIMS1, CAMK2A, UBR2, MYH10, SNAP91, NSD2,
STAU1, DBF4, PAPSS1, GTF2H1, UAP1L1, KLHL11, LMBR1, LAMB1, AVL9, ZFC3H1, PTPN4, MARCHF7, UBL5, ZFYVE26, CSDE1, LTN1, ARMCX2, IREB2, USP48, RNF2, NUP160, VAMP3, E2F8, PITRM1, RAP2C,
EPDR1, FBXW7, NEMP2, LDLR, ESYT2, MXI1, REEP1, ASB1, IBTK, UBR3, ENSG00000285542, KIF11, BSDC1, TRAP1, ANLN, PDS5A, PLP1, TET1, RNF19A, DCTN4, NEURL1B, ADCY6, GALNT3, ZNF354C, ATF1,
PLXNA1, EEA1, PGM3, ETV6, GNG10, SUCLA2, SLC22A5, BCOR, UPF1, SRGAP3, DOCK7, TMEM59, RAB22A, TRAPPC8, ZCCHC4, DDAH1, AK5, RORB, BTBD9, TMEM87A, AMOTL1, NELL2, LACC1, YWHAE, SACK1B,
LIMCH1, C1GALT1, CLASP2, RNF168, HS3ST5, SLC12A5, MARCHF5, INPP4A, CPSF6, SPATA2, ENOPH1, APMAP, PURA, KIFAP3, LGALS3, IRX5, PAXBP1, MTMR10, CEP41, PTPN11, ENSG00000288725, MBNL2, SMAD4, ATP2B2, CPEB3,
BRINP2, SLC7A11, BDNF, ZBTB44, CANX, RPS6KA3, SSR3, SOS2, PRRT2, POLA2, TEX10, NOL11, TENM2, VIRMA, PDCD5, KARS1, POU2F1, SPTSSB, AFAP1L2, NKAIN4, TENM3, MRTFB, MCF2L2, PPP2R5E, CCDC90B,
NAA15, PTPN3, SEC16A, BARD1, MMP16, COX15, SPOPL, TYW3, RASD1, SETD5, SDAD1, WDR33, PTK7, FBXO21, NCAN, PUM1, SLC38A1, CHST1, PAFAH1B1, PHC3, ATP2C1, KHNYN, MIER1, TOMM40, NR2C2,
C2CD5, BMI1, TIMP3, RUNX1T1, INO80D, LRCH1, MSANTD7, ARF4, SYTL5, ZSWIM8, STYK1, TENT2, FANCI, NKTR, TRIM23, IARS1, CAPN5, NREP, TMEM131, CDH20, NRP2, MAMLD1, HACE1, PRKACB, DCX,
CDC50A, UHRF2, ZNF460, KLHL5, ENSG00000289697, YEATS4, RAP1B, SRD5A1, CCNF, CYB561, BAALC, LARGE1, LIG4, HSPE1-MOB4, OGFRL1, ENSG00000285932, SMNDC1, SEC24C, IRS2, ALDOB, MBOAT1, ADPRS, NEDD4, R3HDM1, ENSG00000288258,
GLCE, USP47, SLC25A14, TNFRSF21, FZD1, RABGAP1, CRYZ, HERC3, BLOC1S5-TXNDC5, LRCH2, MTSS1, MDH1, DCP2, LIN54, TBC1D2B, ATRN, LARP4B, ALG2, GLI2, SEMA6C, EPHB2, ZC2HC1A, ADGRE5, GPCPD1, ZNF317,
STOX2, SLC39A12, ENSG00000283761, BDKRB2, CYP51A1, KATNBL1, LRRK2, NFKB1, EAF1, KANSL3, FUBP3, ZNF816, PIK3R2, TIMM22, BIRC6, KAT6B, ZC3H6, STRN4, FAM217B, DUSP16, CYRIA, MAPK6, ANKHD1, RASA3, ENC1,
UBE3C, SSR4, HAS2, ARHGAP32, LMO3, TAF1B, DLG1, MOSPD2, C9orf40, ACTR3B, IRGQ, ID2, SORBS2, ENSG00000283321, GJB6, NAA25, VWF, TMEM170B, ARHGAP29, CAMLG, MAPK1, XPR1, TTC9, NEGR1, STT3A,
MICU3, SEC23IP, KIF3A, ARHGAP26, PLA2G12A, INTU, LMX1B, ATAD2B, SLITRK4, CCDC93, RMDN2, MINDY3, PGM2L1, EMP1, RAB32, ENSG00000289027, PRPS1, MMGT1, PLXNA2, DNMBP, VPS13A, PURG, SMIM19, DDX5, BCLAF1,
PYGB, LRRC58, GIGYF2, PEX5L, ZNF207, CABIN1, PRMT1, MDN1, MET, HEATR5B, BRD3, CERS6, PPP3CB, IRS1, MAST3, USF3, OSBPL11, ABL2, STARD10, ITGAV, SNX2, NAA35, KCTD12, PTPRK, HELZ,
SLC44A1, BORCS5, GRM3, PJA2, OGA, ANKRD28, PPIP5K2, JARID2, NIPSNAP3A, ARRDC4, SCML2, VEGFA, ADSL, SNX16, COL25A1, RNF121, EPOP, GPATCH8, LYSMD2, SORBS1, PRICKLE1, FBXL16, PLBD2, SMAD2, ENSG00000285901,
CTHRC1, BAHD1, HIVEP3, DLGAP4, DUS4L-BCAP29, ZCCHC24, EXOC6B, OSBPL8, EXOC6, GALNT7, RNF175, ASXL3, TRPC4AP, MAGI1, IGIP, SPIRE1, MAD2L1BP, PDHX, HDGFL3, SIDT2, ERLIN2, TNPO1, FAM199X, DCP1A, KLHL4,
GIN1, VEGFC, DNM1L, AKAP6, TRIO, DLG2, SMU1, IQGAP1, MXRA5, GARRE1, ZNF711, GSAP, PAM, H3-5, GRHL2, SOBP, PATL1, KCTD5, EFNA3, CORO1C, PLEKHA5, HS3ST1, ESCO1, ENPP4, ARFGEF2,
NR5A2, VGF, MYPN, RSF1, CLP1, CSRNP3, DGKZ, NFATC3, MACO1, ZBED1, MARK1, KCTD8, SEMA5A, PTPN13, HNRNPA3, ATG12, PRR14L, RAP1GDS1, WDR35, IFIH1, TGFB2, SLC25A37, NAV1, GOLGA1, SPRED1,
ERMN, CLCN4, CLSTN3, STK38L, DERL2, USP53, PXN, FMNL2, COPG2, TWSG1, ARSB, INTS3, HERC2, FAM20C, SAMD4A, SLC35D2-HSD17B3, PLOD2, DNMT3A, ZBED4, KDM5A, DYNC2H1, H6PD, TAB3, TEAD1, PPWD1,
PIK3R1, KMT5B, SAAL1, EPB41L4B, MED14, KDM2A, BDP1, NIPA1, U2SURP, ENSG00000267168, CDH13, BTAF1, ATP6V1G1, RHOBTB3, KCTD20, ALG5, ENSG00000260272, PKM, VAT1L, HDAC5, FIGNL1, SEMA6D, HIC2, MARCHF6, SP8,
EXOC4, TIMMDC1, NECAP1, ITGA2, PDE7B, TRIM2, KCNC2, SYNE1, USP25, SETD2, USP24, ATL3, SKI, GPATCH2, RBM8A, CEP290, PITPNM2, LSS, KRAS, PRDM1, NAP1L1, OSBPL6, YPEL2, DNAJC21, RAB35,
REV3L, B3GALT5, ZNF793, ARPP19, PHF20, ZNF845, RALBP1, EPB41, SCRN1, NIPBL, TMOD2, ST8SIA4, WWP2, LGR5, MOB4, CEBPZ, NRXN3, RAD54L, CCDC152, ZRANB2, ADAMTS4, IAH1, C1orf21, REEP5, TMPO,
MFAP3L, EWSR1, PEAK1, PREX1, DIXDC1, TGFBR1, MTMR6

Targets supported by HITS-CLIP, Luciferase Reporter Assay (2):
- RFX6 (regulatory factor X6)
- NOTCH1 (notch receptor 1)

Targets supported by HITS-CLIP, Luciferase Reporter Assay, PAR-CLIP (1):
- BCL9 (BCL9 transcription coactivator)

Targets supported by HITS-CLIP, Luciferase Reporter Assay, PAR-CLIP, Western Blot, qCLASH, qPCR (1):
SERPINE1

Targets supported by HITS-CLIP, Luciferase Reporter Assay, PAR-CLIP, qPCR (1):
- ACVR1 (activin A receptor type 1)

Targets supported by HITS-CLIP, PAR-CLIP (406):
AARS1, ABL1, ACAT1, ACTN1, ADAM9, ADAMTS1, ADCY1, ADCY3, ADO, ADRB1, AFF4, AGO2, AKAP11, ALG9, AMER1, ANKRA2, AP2A1, API5, APLP2, ARHGAP19, ARID4A, ARID4B, ARL5B, ARPC5, ARRDC3,
ASH1L, ASPH, ATL2, ATP2B1, ATP6V0A1, ATRX, ATXN1, ATXN10, B4GALT6, BLTP3B, BRD4, BRWD1, BRWD3, BTBD7, BZW1, CALM1, CAMKK2, CARS1, CBLL1, CBX2, CBX3, CCDC47, CCDC97, CCND1, CCNE2,
CCNT2, CCNY, CCT7, CD151, CD2AP, CD99, CDH2, CELF1, CELF3, CEP120, CEP128, CEP350, CEP76, CHD1, CHD7, CHD9, CHMP2B, CHMP4B, CHRM3, CLOCK, CMAS, CMIP, CMTR2, CNNM4, CNOT1,
CNOT6, CNOT9, COL6A1, COPS7B, CPSF2, CREB5, CREBL2, CRKL, CSE1L, CSNK1A1, CSNK1G1, CTTN, CUL5, DCUN1D3, DCUN1D5, DDX24, DESI2, DHPS, DHX15, DHX36, DICER1, DMXL2, DNAJC13, DPY19L1, DSEL,
DUSP11, DUSP7, DYNC1H1, DYRK1A, EDC3, EDEM3, EED, EEIG1, EEIG2, EIF1AX, EIF4A1, ELK3, ELL, ELOVL5, ELP2, EMC4, EML4, ENPP5, ENTPD4, ERBIN, ETS1, EXTL2, EZH2, FADS2, FAM13B,
FAM168A, FAM168B, FAM43A, FAM91A1, FAT1, FBXO45, FKBP1A, FNDC3B, FOXA1, FOXN2, FRS2, FST, FUCA1, G3BP2, GALNT2, GEMIN4, GJA1, GLCCI1, GMEB1, GPR157, GSKIP, GTF3C4, GXYLT1, H2BC18, H2BC9,
HEATR5A, HIPK1, HNRNPAB, HNRNPM, HUWE1, IER2, IER3IP1, IFFO2, IGF2R, IKZF2, ITGA5, JUNB, KBTBD8, KCMF1, KDM3A, KIDINS220, KIF5B, KLF9, KLHL18, KLHL20, KLHL29, KMT2A, KMT2C, KNL1, KPNB1,
LAPTM4A, LCLAT1, LCOR, LIN7C, LOC128125822, LONRF1, LRP6, LRRC8D, MAFG, MAML1, MAN1A2, MAP1B, MARCHF8, MARCKS, MAT2A, MED13, MMD, MPHOSPH8, MSL2, MTCL2, MTDH, MTMR12, MYH9, MYL12A, MYL12B,
MYO18A, MYO5A, MZT1, NACC2, NAPG, NBR1, NCAPG2, NCKAP1, NCOA2, NCOA3, NDUFS5, NEDD4L, NEK4, NF1, NFAT5, NFIA, NHSL3, NOP58, NRIP1, NUDCD3, NUP58, NUP85, OAZ2, OBI1, ORC2,
OXR1, PAPOLA, PAWR, PCDH7, PCGF3, PDE7A, PDS5B, PDZD8, PEG10, PGM1, PHAX, PHTF2, PIK3C2B, PIK3CA, PIP4K2A, PITX1, PLAGL2, PODXL, PPIL3, PPM1A, PPP3CA, PPP6R3, PRDM2, PRKDC, PRPF8,
PRTG, PSMD7, PTEN, PTGES3, PTGFRN, PUM2, QKI, RAB11B, RAB6A, RAB7A, RANBP2, RAP2B, RBM12, RBM15, RBM15B, RBM27, RC3H2, RCBTB1, RCOR1, REEP3, RFX7, RHEB, RICTOR, RIOK3, RLIM,
RNF139, RO60, RORA, RPA2, RPL35A, RPL4, RPRD1A, RPS6KB1, RPS6KC1, RTTN, S100A10, S100PBP, SAMD4B, SAMD8, SAMHD1, SBNO1, SCD5, SEC14L1, SEC23A, SEC31A, SELENOI, SENP5, SEPTIN7, SESN3, SFXN1,
SH3PXD2A, SH3RF1, SIX4, SLC25A36, SLC35B4, SLC35D1, SLC38A2, SLC38A7, SLC4A7, SLC7A6, SLITRK5, SMAP1, SMARCA5, SNX18, SOAT1, SOCS1, SOCS3, SOCS4, SOS1, SOX4, SP4, SPAG9, SPEN, SPIN4, SRSF7,
SSX2IP, STIP1, STX2, STXBP5, STYX, SUZ12, SYNE2, SYPL1, TACC1, TANK, TAOK1, TBC1D1, TBL1XR1, TENT5C, TFDP1, TFRC, THAP12, THBS1, TIGAR, TMED2, TMEM181, TMEM33, TNFSF9, TNRC6C, TOP2A,
TOPORS, TRIM27, TRIM33, TRIP12, TRMO, TRPM7, TTI1, TULP4, TUT4, TWF1, UBAC1, UBE2I, UBE2V2, UBE4A, UBFD1, UBR4, UHMK1, UQCRFS1, USP1, USP15, USP22, USP34, VAPA, VCP, VDAC1,
VPS13C, WASL, WDR1, WDR44, WEE1, WTAP, XIAP, XPOT, YTHDF3, YWHAZ, ZBTB10, ZBTB18, ZBTB20, ZBTB34, ZBTB6, ZBTB7A, ZC3H12C, ZDHHC20, ZFAND5, ZNF148, ZNF503, ZNF507, ZNF516, ZNF532, ZNF644,
ZNF664, ZNF746, ZSCAN29, ZSWIM6, ZXDB, ZYG11B

Targets supported by HITS-CLIP, PAR-CLIP, qCLASH (70):
SEC24A, FOSL2, MLXIP, UGCG, C5orf15, POLR1A, TRAPPC14, HIF1A, CCN2, YWHAQ, BAZ1B, SMG1, TNPO3, RHEBL1, FASN, CCDC71L, PPARGC1B, ERLIN1, FAM120A, AKAP10, PLEC, YOD1, MIER3, ZDHHC17, PPP2R2A,
LMBR1L, SKIL, SNTB2, FN1, GIGYF1, CFL2, PICALM, FLNC, SCAMP1, SFT2D2, ANKRD52, UBN2, PITPNA, PPP1R12A, PABPC1, ZCCHC14, ARL1, HNRNPA0, ARFGEF1, DLG5, SIRT1, ANKRD17, CAND1, PRPF40A, PSAP,
VAT1, RAD23B, VEZT, PTPA, CALR, DYNC1LI2, GNAI2, MIA3, NR1D2, TM9SF3, RRM2B, TNFRSF10B, DDIT4, CLTC, MFHAS1, RAPGEF2, ADAM10, CAPN2, PSMB1, HIPK2

Targets supported by HITS-CLIP, qCLASH (85):
SLK, NPEPPS, HNRNPUL2, STK4, SENP3-EIF4A1, CRIM1, NR6A1, TMEM87B, FHOD3, INTS2, RNMT, MTCL1, ARGLU1, BLTP3A, CHD2, ZFP36L2, TNIK, PPP4R2, BPNT2, NUCKS1, NOL4L, WDR43, ASAP2, DPYSL2, CARNMT1,
RCOR3, CCT5, IK, CHKA, SLC40A1, ZNF608, LYRM7, YTHDC1, SEC63, DYRK2, BLOC1S4, HNRNPD, PERP, INPP5F, SMARCC2, METAP2, LAPTM4B, AMOTL2, PCMTD1, SSH1, CAMSAP2, SMARCC1, BTRC, GLUD1, GNAQ,
THOC2, GLG1, BPTF, TIA1, ITPK1, ARCN1, FZD3, FBXL20, PRKAG2, RNF169, DNM2, SEC62, HNRNPA2B1, BRPF3, STRN, SNX27, DDX46, PANK3, LNPEP, SMARCD2, RHOB, DOCK4, ADSS2, DDX17, GFPT1,
SMARCA1, SLC35D2, UBE2K, SENP2, SLC35F5, SDE2, RABL6, ADNP, RRAGA, TPI1

Targets supported by Luciferase Reporter Assay (2):
NCOR2, RARB

Targets supported by Luciferase Reporter Assay, PAR-CLIP (1):
IDH1

Targets supported by Luciferase Reporter Assay, PAR-CLIP, qCLASH (1):
- SNAI1 (snail family transcriptional repressor 1)

Targets supported by PAR-CLIP (716):
ABCB6 ABCC10 ABHD17C ABHD2 ACAP1 ACLY ACOX1 ACSL1 ACTG1 ACTL6A ACTR10 ACVR1B ADAM19 ADAMTS3 ADCY7 ADGRL2 ADPRHL1 ADRB2 AFTPH AGRN AHDC1 AHNAK AHR AK2 AKT1
ALKBH5 ALMS1 AMPD1 ANAPC5 ANGEL1 ANKIB1 ANKRD46 ANP32A AOC2 AP5Z1 APEH APP ARF1 ARHGAP17 ARHGEF2 ARID3A ARID5A ARL4A ARLN ARRB2 ASNS ATAD1 ATF5 ATOSA ATP13A1
ATP2A2 ATP5MJ ATP6V1B2 ATP8A1 ATXN1L B4GALT3 B4GALT5 BAG2 BAG5 BAG6 BCAP29 BEST3 BIVM-ERCC5 BLOC1S2 BLOC1S6 BNIP2 BRD2 BRIX1 BRK1 BRPF1 BTBD3 C11orf68 C18orf54 C19orf47 C1orf174
C1QL1 C1QL4 C2CD2 C6orf136 C6orf89 CAMK2D CAP1 CAPZA1 CAPZA2 CARF CASC3 CBX5 CCAR2 CCDC186 CCHCR1 CCM2 CCND2 CCNJ CCNK CCP110 CCR5 CCSAP CCT2 CCT3 CD164
CD46 CD83 CD9 CDC20 CDC73 CDK12 CDK13 CDK17 CDK4 CDK6 CECR2 CEP170B CEP85L CHD8 CHERP CHMP1A CHMP1B CHRNA7 CHST2 CIDEC CIZ1 CKAP5 CLDN12 CLDND1 CLEC2D
CLN3 CLNS1A CMC2 CNIH1 CNIH4 CNOT2 CNOT4 CNOT7 CNST CNTRL COA6 COG6 COL19A1 COX4I1 CPA4 CPOX CPSF7 CPT1A CRAMP1 CRK CSNK1G3 CSNK2A2 CSTF1 CUX1 CWC22
CXCL5 CXCL8 CYCS CZIB DCAF7 DCBLD1 DCTD DCTN6 DCUN1D1 DDA1 DDI2 DDR1 DENND2A DEPDC1 DEPDC5 DERL1 DHCR24 DHCR7 DIPK2A DLD DMTF1 DNAH3 DNAH8 DNAJB4 DNTTIP2
DOCK8 DOT1L DPP8 DSG2 DSTN DYNLL2 E2F4 E2F7 ECH1 ECHS1 EDARADD EEF2 EIF2AK1 EIF3D EIF3E EIF4A3 EIF4E2 ELAVL1 ELP5 EMC3 EMG1 ENDOD1 ENSG00000173867 ENSG00000284776 ENTPD7
EPHA2 EPS8 EREG ERO1A ERRFI1 ESCO2 ETF1 ETV5 EVI5L EXOC7 EXOSC10 EXOSC3 EZH1 FADS1 FAM171A1 FAM81A FANCL FBXO10 FBXO34 FGD6 FHIP2A FIRRM FITM2 FLII FLNB
FNBP4 FRMD6 FUS FXR1 FYCO1 FZD6 GAA GAS6 GATAD2A GATC GCLC GCN1 GCNT3 GDE1 GFM1 GLS GLT8D1 GLUL GLYR1 GM2A GNA11 GNL1 GNPDA1 GOLGA4 GON4L
GPX4 GRHL1 GRIK5 GSK3A GSPT1 GTF2E2 GTF3C1 GUF1 H1-0 H2AC13 H3-3B H3C10 H4C8 HADH HAPSTR1 HBS1L HDAC4 HECTD1 HERC5 HERPUD1 HK1 HMBS HNRNPF HOXA1 HOXA5
ICMT ID1 IFNAR2 IFNGR2 IGF2BP2 IL17RA INKA2 INPP1 INPP5D INSIG1 INTS6 IRF2 IRF2BP2 IRF4 ITGB1 ITSN1 IZUMO1R JAZF1 JMJD1C JPT2 KBTBD6 KCNN4 KDELR2 KDM4A KDM6B
KDSR KHDRBS1 KIF18B KLF13 KLF4 KLHDC3 KLHL12 KLHL28 KMT2E KPNA5 KPNA6 KREMEN1 KRT19 KTN1 LAMA3 LBR LIMK1 LIN28B LOC128125816 LRIG1 LRRC8C LRRFIP2 LSM1 LSM12 MAGOH
MAL2 MAP7D2 MAPK7 MAPKBP1 MAPRE2 MARF1 MBNL1 MBOAT2 MCCC2 MCL1 MCM3AP MDM4 MECP2 MED28 MED6 MEF2D MESD MIB1 MKI67 MKRN3 MLEC MLPH MMS22L MPDU1 MPRIP
MPZL3 MRAS MRPL18 MRPL19 MRPL22 MRPL43 MRPS21 MSC MSH2 MTBP MTHFD2 MTR MTREX MTRNR2L10 MTRR MTX3 MX1 MYDGF MYL6B MYLIP MYO10 NAA50 NAALADL2 NAE1 NARS2
NCAPD2 NCAPG NCOA6 NDUFS2 NECTIN1 NEK2 NEU1 NFE2L1 NFIB NFIC NFX1 NFXL1 NGRN NID2 NIPAL1 NMNAT1 NOL6 NOTCH2 NPC1 NPLOC4 NR3C1 NT5C2 NUDT3 NUP155 NUP50
NUP98 OAS2 OPA1 OPTN OSBPL1A OSMR OTUD4 OTUD6B OTUD7B OXA1L PAF1 PAFAH1B2 PAG1 PALLD PAN2 PARD6B PARP11 PARP6 PCDH10 PCDH17 PCF11 PCNX4 PDE6D PDIA6 PDP2
PDXK PEDS1 PHACTR4 PIAS1 PIEZO1 PIGM PIP5K1A PITPNB PKN1 PKNOX1 PLCD3 PLCG1 PLEKHM3 PLOD1 POC1B-GALNT4 POLR1F POLR3C PON2 PPAN-P2RY11 PPIB PPP1R2 PPP1R8 PPP2CB PPP2R1B PPP3R1
PPP5C PPT1 PRAG1 PRDX4 PRDX6 PREP PRH1 PRKAB1 PRMT6 PRPF38B PRRC2A PRRC2C PSMB5 PSMC5 PTBP1 PTGES2 PTK2 PTPRM PURB QNG1 QRICH1 RAB11A RAB14 RAB18 RAB1A
RAB23 RAB2A RAB38 RAB5IF RABGEF1 RAF1 RALA RASGRP3 RBM23 RBM24 RBM26 RBM28 RBM5 RBPJ RCC1L RCSD1 RDX REEP4 RELCH RETREG2 RGP1 RIC1 RIMS3 RIPOR1 RNF138
RNF144A RNF213 RNF41 RNF44 RNF6 RPL18 RPL8 RPRD2 RTKN2 RTL8C RTN4R RUNX2 RUNX3 RUSF1 RYBP S1PR3 SACK1H SAE1 SBF1 SBF2 SC5D SCYL2 SDR16C5 SECISBP2L SELENON
SEMA3A SEMA6B SERP1 SESN1 SETD1B SF1 SGCZ SGK3 SH3GL1 SH3PXD2B SIN3A SIX1 SLC12A6 SLC16A3 SLC17A5 SLC20A2 SLC30A6 SLC35H1 SLC37A3 SLC39A14 SLC39A7 SLC41A1 SLC6A6 SLCO4C1 SLFN11
SLMAP SMAD5 SMARCB1 SMC3 SMIM7 SMPD4 SNIP1 SNRK SNRPF SNTB1 SNW1 SNX25 SNX3 SOCS7 SON SORL1 SP1 SPIN1 SPINT1 SPRED2 SPTBN1 SRCAP SRF SRP19 SRP68
SRP72 SRRM2 SS18L1 SSB SSH2 SSR1 SSRP1 SSU72 STAG2 STAMBP STARD4 STAT2 STAT3 STBD1 STEAP1 STIM2 STK26 STK39 STMN1 STMP1 STRAP STRIP1 STRN3 STX16 SUCO
SUDS3 SURF4 SUSD6 SWAP70 SYNCRIP SYVN1 TACSTD2 TBC1D10B TBC1D20 TBC1D31 TBCE TBPL1 TCF25 TCF4 TECPR1 TENT4B TET3 TFCP2 TFR2 THOC5 THRA THRAP3 THUMPD3 TICAM1 TIMCC
TIMM10 TLR1 TM7SF3 TMBIM1 TMEM11 TMEM185B TMEM259 TMEM263 TMEM267 TMEM68 TMOD3 TNFRSF1A TNFSF13B TNRC6B TOB2 TOMM70 TOR1AIP2 TOR1B TP53INP1 TRIAP1 TRIB3 TRIM47 TRIM71 TRIQK TSC22D4
TSEN15 TSEN54 TSLIG3A TSPAN3 TTC13 TTC28 TTLL12 TUBB2B TXNDC12 UBE2D2 UBE2D3 UBE2E1 UBE2R2 UBE3A UBR5 UBR7 UCK1 UGP2 UNC119 UNC5B UNKL USH2A USP54 UTP23 VASH1
VCAN VIM VOPP1 VPS28 VPS37B WDR45B WDR82 WHAMM WIPF1 XBP1 XPO1 XPO7 YAE1 YWHAG YWHAH YY1 ZBTB11 ZBTB17 ZBTB25 ZBTB3 ZBTB39 ZDHHC5 ZFHX3 ZHX1 ZKSCAN1
ZMAT3 ZNF121 ZNF318 ZNF367 ZNF420 ZNF431 ZNF518A ZNF521 ZNF559 ZNF609 ZNF652 ZNF740 ZNF805 ZNF830 ZSWIM5 ZYX

Targets supported by PAR-CLIP, qCLASH (49):
- ACACA (acetyl-CoA carboxylase alpha)
- ALDH9A1 (aldehyde dehydrogenase 9 family member A1)
- ALG3 (ALG3 alpha-1,3- mannosyltransferase)
- ANKRD33B (ankyrin repeat domain 33B)
- ANP32E (acidic nuclear phosphoprotein 32 family member E)
- ARHGEF12 (Rho guanine nucleotide exchange factor 12)
- ARL4C (ARF like GTPase 4C)
- ATG3 (autophagy related 3)
- ATP5MC3 (ATP synthase membrane subunit c locus 3)
- ATP6V0A2 (ATPase H+ transporting V0 subunit a2)
- ATXN7L3 (ataxin 7 like 3)
- CDCA7 (cell division cycle associated 7)
- CREBBP (CREB binding lysine acetyltransferase)
- CYB5R4 (cytochrome b5 reductase 4)
- DOCK1 (dedicator of cytokinesis 1)
- DPYSL3 (dihydropyrimidinase like 3)
- EP300 (EP300 lysine acetyltransferase)
- FLNA (filamin A)
- GRINA (glutamate ionotropic receptor NMDA type subunit associated protein 1)
- HSP90AA1 (heat shock protein 90 alpha family class A member 1)
- HSPA4 (heat shock protein family A (Hsp70) member 4)
- HSPA8 (heat shock protein family A (Hsp70) member 8)
- IER3 (immediate early response 3)
- IRAK1 (interleukin 1 receptor associated kinase 1)
- KMT2D (lysine methyltransferase 2D)
- LRPPRC (leucine rich pentatricopeptide repeat containing)
- MACF1 (microtubule actin crosslinking factor 1)
- MCM4 (minichromosome maintenance complex component 4)
- MCMBP (minichromosome maintenance complex binding protein)
- MDM2 (MDM2 proto-oncogene)
- MINK1 (misshapen like kinase 1)
- MT-CO1 (mitochondrially encoded cytochrome c oxidase I)
- NARS1 (asparaginyl-tRNA synthetase 1)
- NDFIP2 (Nedd4 family interacting protein 2)
- PALM2AKAP2 (PALM2 and AKAP2 fusion)
- PDIA4 (protein disulfide isomerase family A member 4)
- PPP1R15A (protein phosphatase 1 regulatory subunit 15A)
- PSMB2 (proteasome 20S subunit beta 2)
- RRM2 (ribonucleotide reductase regulatory subunit M2)
- SCD (stearoyl-CoA desaturase)
- SLC20A1 (solute carrier family 20 member 1)
- TGFBR2 (transforming growth factor beta receptor 2)
- TIMP2 (TIMP metallopeptidase inhibitor 2)
- TPM4 (tropomyosin 4)
- TRA2B (transformer 2 beta homolog)
- TRIM44 (TRIM family member 44)
- TRIP6 (thyroid hormone receptor interactor 6)
- YAP1 (Yes1 associated transcriptional regulator)
- YIPF4 (Yip1 domain family member 4)

Targets supported by TRAP (1):
- ZEB2 (zinc finger E-box binding homeobox 2)

Targets supported by TRAP, qCLASH (1):
- MYC (MYC proto-oncogene, bHLH transcription factor)

Targets supported by qCLASH (302):
NANP, ACAT2, SLC15A2, CENPB, FAM50A, RSRC2, PDAP1, LSM4, BBC3, PIP4K2B, TCERG1, PRKCI, JAG1, PLK2, ZBED6, TUBA1B, EIF4B, TUBB2A, MGAT4B, SHMT2, BTF3, WDR46, SS18, TARS1, SF3A1,
CDCP1, SEPTIN9, MYOF, SRRT, H4C3, SFPQ, TMSB4X, PHF2, NIBAN2, CAD, TUBB4B, SAP30BP, MT-ATP8, LRRC41, ZNF354B, PDHA1, EZR, EIF5B, STX1B, MT-ND6, COPG1, SET, RCC2, IPO8, FAM177A1,
JUN, ACTN4, USP31, CBX6, DNAJC11, CHAF1A, ENSG00000261915, CNN2, ACTR2, UBXN7, LMNB1, IMP4, TTYH3, MAP10, AKAP12, FAM120C, SMAD7, U2AF1, WBP11, RPL37A, TPM3, IPO7, CAVIN1, ITGB4, CCNG1,
PHLDA1, PSMD2, MYO1C, PRPF19, TUT7, ABCF1, PSMC1, EIF3CL, PABPN1, WIZ, GPATCH3, PPP1R37, SLC7A5, SELENOS, ZMAT2, ACIN1, ACTR3, SF3B2, PPME1, CCDC88C, IGFN1, ATP11C, PSMA5, ARHGEF17, WWC1,
MYL6, SERBP1, LEPROT, OTUD5, TGFBI, EIF4G1, HSP90B1, USP36, ACBD3, EFNB2, FBRSL1, RPS28, RPS18, RTL6, GOLPH3, GFRA1, TPD52L2, RPLP0, SDHA, DPP3, PHF1, SDHC, RNF40, ZNF776, CTSZ,
GNAS, CAPRIN1, ABI3BP, HNRNPA1, ING1, ZNF727, YBX1, FERMT1, BCCIP, ACSF3, TMEM256-PLSCR3, SLC4A2, RNF43, SELENOK, EPHB4, KIRREL1, TGM2, EIF3A, EEF1G, H2BC5, SEC11A, ATXN7L3B, SEPTIN11, VPS13D, FMC1-LUC7L2,
RPL36A, HINT3, BTG2, RNF8, FAM32A, GNL3, PPIAL4A, DYSF, ATP5F1E, SHROOM2, SEC14L2, TMEM183A, TAF15, MSH5-SAPCD1, BCR, F9, RPS3A, RRM1, TMEM245, RUFY1, TXNIP, ITGB3, MAPKAPK5, NUAK2, SNRPB,
CLPX, KRT80, PBX3, TOP1, RNF135, AXL, CCDC80, CALM3, BAZ2A, ARPC2, CDC42BPA, RHOT2, RMDN3, EIF2S2, CTC1, METTL24, EFNA5, ANP32B, GNAI3, HMCES, DKK3, CD44, ATAD5, H2BC8, NASP,
HMGN2, EGFR, FAM180B, BAX, SOX12, AAK1, DYNLT1, LASP1NB, NDUFB6, ACER3, MAP4K4, STK24, WNK1, NRM, SRPK1, MYCBP2, CACUL1, PPM1G, FBN1, DCDC2, FRK, EIF4A2, TPR, PPID, CDV3,
RARS1, DBF4B, PPP1R3G, SNRPD2, URI1, MT-ATP6, ARPC4, SH3BP5L, VHL, GABARAPL1, GTPBP4, FANCM, COX5A, SMN1, MBD4, TOMM20, LMAN1, H2AZ2, DUSP1, LAMTOR5, FTL, HIC1, MAFB, DIAPH1, NOP53,
DDX3X, HTATSF1, ENSG00000285238, SF3B4, PTPN1, RPL5, CENPP, SAP130, SHISA2, ERH, OS9, LRRN4, CHD4, NRDC, ERGIC1, TGS1, PACS1, METAP1, GPI, ELL2, AREG, EIF3L, PRPF6, UMPS, KHSRP,
SLC25A3, RPS6, ZNF236, ENSG00000268400, PARD3, SEPTIN10, ADAMTS9, SF3A3, MAP7D1, BRAF, KLF6, POMT2, VPS33A, DNAJC1, NACA2, MSH5, PGGT1B, PLCG2, FGB, PCNP, PHKG2, RPL41, NHERF1, RPL23A, COPB1,
OGFR, PGAM1
